Relations of Homo sapiens ARR3 in MSigDB transcription factor motif sets, through Pathway Commons

ARR3 has its expression controlled by MEF2A; PITX2.